GO term: aspartic-type peptidase activity
Species: Canis lupus familiaris
Database: Gene Ontology annotations
Description: Catalysis of the hydrolysis of peptide bonds in a polypeptide chain by a mechanism in which a water molecule bound by the side chains of aspartic residues at the active center acts as a nucleophile.
Identifier: GO:0070001
Parent terms: is a peptidase activity
Child terms with annotated genes: aspartic-type endopeptidase activity (27)
Aspect: molecular function
Evidence codes: IEA electronic annotation

Genes annotated directly (2):
- CTSD (cathepsin D): enables, IEA
- ASTL (astacin like metalloendopeptidase): enables, IEA

Further genes annotated to more specific terms (26):
A0A8I3RW70, BACE1, BACE2, CASP3, CASP7, CTSE, CYM, DDI1, DDI2, HM13, LOC119874625, LOC483802, NAPSA, NCSTN, NRIP2, NRIP3, PGA, PGB1, PGB2, PSEN1, PSEN2, REN, SPPL2A, SPPL2B, SPPL2C,
SPPL3
